Organism: Rattus norvegicus
Source: Gene Ontology annotations
Aspect: cellular component
Evidence codes: ISO sequence orthology; ISS sequence or structural similarity

Genes annotated directly (2):
- Ank2 (ankyrin 2): located in, ISO
- Rho (rhodopsin): located in, ISS; ISO

GO term: photoreceptor inner segment membrane
The membrane surrounding the inner segment of a vertebrate photoreceptor. The photoreceptor inner segment contains mitochondria, ribosomes and membranes where opsin molecules are assembled and passed to be part of the outer segment discs.
Identifier: GO:0060342
Parent terms: is a plasma membrane region; part of photoreceptor inner segment
